# Liver carcinoma

Organism: Homo sapiens
Source: Enrichr library DisGeNET
Set type: genes associated with a disease
Resource: https://www.disgenet.org

Genes (3590):
MIR499A NOG FARP2 SENP1 FGFR3 STC2 TEK CHEK1 SGCG FTO HDAC6 SOSTDC1 TPM3 TINF2 PAX8 COMT MUTYH EZH2 KDM5C WFDC1 PI4KA BNC2 ATN1 PRDX6 IFI27
SRPX2 SGK2 MIR193A IBSP KIF18A NT5C3A GLS2 ARHGEF9 RB1-DT GAB1 MIR9-1HG MRPL28 ABO CCNB1 GLI3 MED15 ELK1 KCNH8 MT-CO3 CXCL16 SMYD3 MIR545 HAVCR1 TP63 RDH16
FALEC PGPEP1 CIAPIN1 SCAP NELFB CEACAM5 ARID2 APOA1 RELN WSPAR SLIT2 ETS1 PPP2R2D DHDDS MLXIP EGF MSLN IRS1 FBP1 ADD1 RPL36AL FUT5 HIP1 MIR195 TSPAN1
PDGFD S1PR1 DNAJB4 PER2 PPARG LOC107984055 PRKAG2 MIR151A CIB2 SF3B6 RAB24 MXI1 MYL12B CRP BGN NGFR PAM HDAC3 CYP3A4 ADAM10 TWSG1 DIO3 PRSS8 CNN1 CASP10
APOA2 TNFRSF10A ST7 APOL1 ST8SIA4 LILRB1 POU5F1P4 REG3A MIR199A2 IL23A RSL1D1 FOXQ1 TNK2 CD177 VPS51 EFEMP1 DVL3 PCK2 HOPX SLC6A4 UGP2 CXCL12 AKR1C1 HEIH EIF2AK2
CDC6 LINC00974 UQCRFS1 SULF1 VCAM1 PAX5 ARNT RHO ASPG SRPK1 SLC7A5 PTP4A3 CYP4B1 SMARCE1 CARD16 RAD52 APOD TERT SAMD9L NOTCH2 PLK2 EDNRA MET PARP2 DENND2D
FLNB UBAP2L IRS2 CADM2 CDKN1A TBL1X CASP2 ADAMTS8 RAD51 POLD3 IREB2 SMC4 KMT2C STK26 MVD SELENBP1 TUSC7 NDUFA13 CHGA TRPC6 ADM2 FABP1 MIR127 ASS1 HDAC9
NR2F2 CD24 SOX9 SSX1 TSPY4 NABP2 CASR TIMELESS PITX2 CDC42 OPN5 TLN1 KLB GPD1 INSIG1 TRPM7 H4C5 HAMP XPO4 INHBA CSMD1 AKT3 AGO1 THAP11 BRD1
DDX53 H19 RNF19A EIF4A1 PCAT14 SNORD126 CCNA1 ST7L ARHGAP4 MIR15A TLN2 MIR543 LAMC1 SELENOF PNRC1 TLR9 MCL1 SRSF3 HNF4A PCNT PPM1K TICAM2 FRK SLU7 FLNA
IGF2BP1 ASAP3 TREH LBP PLA2G6 RPL30 FGF1 USP2 NQO1 PEDS1 ACOX1 CYP1A1 SPC24 FGL1 IFNL1 THPO YTHDF2 ATP5PD TBX3 DYNLL2 AREG CDKN3 MAGEA2B FUT2 B4GALT1
PSMD7 SERPINC1 NNAT PDSS2 GGT2P SEC62 FHL2 MBD4 RBP4 FOS ABCD2 ANGPTL3 ALB RFC4 MIR302C AMELY PVT1 NUP37 LGALS9 PRSS55 CDKN2B-AS1 CDK1 ARRB2 LPXN MVP
TNFSF13 SHOX2 GNMT ETFA KCNRG SIX1 TWIST2 MIR196A2 DPT OBP2A CPS1 RBFOX3 ZNF654 AIM2 NELFE KCNQ1OT1 TLL1 CXXC4 ANGPTL7 NOTCH4 IRF1 FLT1 PNPT1 MIR596 CLCN3
FABP5 MIR28 PTP4A1 MIR17HG PHB1 GRIK1-AS1 PTGS2 LOC110806263 AMY1C KIF23 BCAR1 EBI3 CD276 ELF1 TSHZ1 DDR2 MIR124-1 SALL4 CXCR2 CX3CR1 MIR23A NT5C2 FBXW7 MIR425 PPIL3
BLMH WLS TRIM13 RING1 ATG3 MIR432 BLZF1 SERPINE1 MRPS30 ALPP TSPY1 CCL16 GGTLC5P PDCD4 GPI NUS1 MYADM LAMB1 F2RL2 CYP7A1 IL33 XBP1 GORASP1 IRF5 CUL3
HRAS MAT2B TRIM21 MAGEC2 HOXC8 MIR520G GSTO1 ANPEP RSPO2 SRSF5 GK ODC1 GMNN ABI1 IL13 GGPS1 ATP1A1 CDKN1C VIL1 IFNL3 ARG1 ADH1C RUNX3 PDE1B MIA3
CLEC3B PTDSS1 HSPH1 UAP1 PTGDR FST MIR361 ACSL4 GHRL CCL2 CAD APOM CD3G FOLR1 NLN FRA5C MIR190A LIN28A APAF1 HSPA4 UPF1 LRRC7 BCL2L13 UBXN2B SLC10A1
PKLR LAPTM4B EGFR ZEB2-AS1 KAT2B SLC5A1 RIT1 RITA1 PBX3 TNFRSF10B ROCK2 ABCA1 ENDOG PHB2 IL11 FOSL1 ARAF NRSN2 TSPYL2 RPS15A PIK3CG FANCC DCXR MAN1B1 PUF60
C1GALT1 NEK6 OSGIN1 C4B ATP6V0C FCAR MIR922 HSP90AA1 KNG1 GNAI3 ADAMTS1 TIAM1 SYBU C2 OPRPN IL2RA FGF8 NUP98 CCNA2 EEF1A2 TNS3 CUL5 MIR483 PLOD2 RHOA
NPC2 ERVW-1 ADAM12 NOL3 ZKSCAN4 MEGF8 SOCS1 HBEGF ARFIP2 MIR130B IFNA13 MMP11 CPB2 UBE2K ANKRD1 TNFRSF9 ZEB1-AS1 COX8A TSPY3 BAMBI CDKN1B LGALS3BP PMS1 RASSF6 NKD1
AMPD1 HLA-DRA RNASE3 MIR495 VDAC1 LPAL2 E2F6 SIRT2 HPRT1 MED19 TCFL5 CYP2D6 CYP24A1 DBH-AS1 CAT IGF2R CRH LANCL1 GJA8 ANXA1 ST3GAL4 MIR222 THBS2 TENM1 CARD8
ZNF23 HSPB3 MIR188 F5 MIR1275 GLDN BTC FGL2 PKHD1 BLCAP H2AX ANKRD36B ID2 CRHR2 LINC00589 CPE SOX2 GGA3 MYO6 CIDEC CLDN6 CENPE HK2 ALPI ORM2
HLA-A PRP4K STAT2 MIR448 CNOT1 RDH5 SERPINA1 POLR1H PGAM1 CYP1A2 FN1 BAG1 SLC5A5 SELENOS ILF3 PIK3CB DPP8 TRDMT1 MIRLET7I PCNA TCF4 SIK1 RMDN2 SLC30A1 PIDD1
CD1D CYP2E1 UBE2I TM4SF5 MIR520B NID2 AXIN1 GFOD3P PPARA ZFHX3 LYZ GPX2 ACADL SMN1 HJV XRCC6 ING4 MIR4717 TOR1AIP1 CRYZ CLDN4 DTL CRKL HSD3B2 HOXB7
GCLM GNL3 MIR129-2 RAP1A CHPF MTRR ZNF443 CTAG1A G6PC1 LDHA CD53 MICB IGF2-AS SYK MIR27B LRPPRC WWP1 CDK9 P2RX5 ID1 BAK1 COL4A3 MIR217 PWAR4 PRKCH
FOXC2 IFNL2 KLF8 ENTREP3 NR5A1 HIPK2 CCN2 NQO2 S100A9 PDLIM4 VDR YAP1 ADAM22 HPSE NR4A2 CD151 TP53 ACOT12 NME2 PPARGC1A CD96 VPS53 IL12B P2RY2 MUL1
SREBF2 NCAM1 TIMP3 ULBP1 MIR100 DLK1 KLRK1 EXOC3L2 ROBO1 WWTR1 SLC17A5 FBXO5 MIR449A MIR107 SSX2 NDRG2 PTTG1 SMARCA2 GDF15 TATDN1 CBFA2T2 NR4A3 LAMC2 POU4F1 DHCR7
ASRGL1 FCN3 CP20 MIF RAD51AP1 WNT3A EPHB4 ACSS2 MED1 S100B RPP14 CP HTRA2 TJP1 ALCAM DMRT3 WIF1 NEK7 MIR181D AHSA1 DCDC2 TBK1 DGKA PDLIM7 GPRC5C
GLOD4 CDC16 TGFBR1 NBPF3 JAK3 NAT10 ASNS RHOC CCN6 TNFSF10 EGR2 CYLD MSC ZMYM2 AJAP1 ADAM28 MIR22 CHD1L BAG3 SEC16B CETN1 MIR15B KDM8 AKR1B1 IAPP
ATF4 RBM8A STIM1 SIRT3 RBMS3 CD86 CRABP1 PCK1 USP14 CRTAP SNHG6 SF3B2 GAS5 VEGFD MAP2K3 CALR MAGEA1 MIR501 SPRTN SLC37A4 LOC102724562 BRCA1 IGBP1 SCRIB PDCD6IP
RPS6KA3 KIT PDGFC INS MIR542 TRIM24 PDCD5 LGMN RBX1 LRPAP1 RPL10A GEMIN2 MIR23B PSG2 KIR3DS1 STK11 DDX6 LETMD1 ALPK2 PRKG1 BRMS1 KDM6B AVP MTAP NES
ROBO3 S100A10 ZHX2 GH1 TAMALIN TIMP2 FCRL1 PRPF38B TSHR CCNE2 REXO1L1P GGTLC3 EIF3C AGR2 TFDP1 IFNL4 KDM5B MIR215 EIF4EBP1 RRM1 SIRT6 SCP2 UBE4B ROR2 WNT3
ADIPOQ PRLR RHBDF2 MIR155 MMEL1 TET1 RET TSPAN31 CTTN CHRD SLC7A1 KPNA2 GPR155 PLA2G10 ITGA6 BSG SLC25A6 MAPK8 SIRT1-AS MMP2 KHSRP MUS81 PDGFRA ZNF148 ACO2
IFNA2 NCOR1 CDH1 XPC SCTR BTG1 BCORL1 GFRA1 UGT2B7 NRAS MTA1 PSMD10 MAOA TP53AIP1 LEPR MEST ADH6 CTAA1 PCYT1A SULT2A1 TNFSF11 RPL39L H4C9 AIFM3 RGS5
TMEM45A IL15 BAIAP2L1 BAGE INTS6P1 TUG1 AKR1E2 ASPM FZD3 DNAJC3 F3 AKR1A1 SLC26A3 KL MRPS11 SFRP1 NGB DECR1 FGFR1 SEMA3C SOX6 MOB2 AR MMP16 FOXO3
CDK16 KDR SIAH2 PARP1 BCOR TRPV2 EPHA2 PRKAA2 ACTN4 DKK1 PCNA-AS1 FHIT MIR490 KMT2D ELOVL6 SPIB MCAM SCGB2A1 SEC14L2 MIR146B ATP7B TOP1 TXLNG ST13 UBE2H
NFATC1 ERVK-6 SERPINB3 HMGA2 NCOA5 SAT2 OSBPL10 MT1X BCAP31 GEM UQCRB SAMM50 IL3 CXCR6 ADORA3 TGFBR2 SERPINB2 VCAN MIR625 IL17RB KAAG1 VCL SRRM2 PAPSS1 KIF14
XPO1 FUT8 ZBTB20 BGLAP CAP2 ESRRG FBXW4 RPS27A LGALS3 PSEN2 LGALS16 EPS15 HUWE1 GSTM2 PSMD14 IQGAP3 REN MTUS1 TP53BP1 BCL2 CTCF ACTB CDYL SLCO6A1 GOSR1
SLC7A2 TXN2 PTX3 UFC1 PPP6C CSPG4 AMD1 PTENP1 MIR202 LINC01194 MST1R IGKV3-7 MYL12A ZC3H12A AMY1A BCL2L11 LEPQTL1 FLT3LG MIR369 BIN1 RIPK4 FAM3C MTA3 RGN PRKD1
SEC23IP PAK5 ADRA1A MAPRE2 ITK TKTL1 TST GJB2 SOD1 DNALI1 VRK1 WWOX MIR204 PTPN11 RNF5 CRLF3 ETS2 IL10 CA2 DNLZ LCK UBE2B PLK3 CUL4A TACSTD2
RPS6 NCR2 PPP1CA SCLY S100A1 ITPR1 HHIP GATD3B CIC DNASE1 MIR30A MIR494 ERRFI1 SLC38A1 MIR32 MIR221 EFNA5 SSTR2 GALNT2 PTGES NOX4 ATP12A GUSB CTBP2 MIR142
NOS1 FOXA1 FUNDC2 ATP4A ARHGDIA HULC CSE1L RUNX2 TFAP4 KAT5 HNF1A-AS1 HSPA9 TPO ITGB1 PRAME SPRY1 MIR451A MIR503 SQLE PRDX3 MIR183 POU2F1 P4HA2 MT1JP ERP29
SOAT2 HOXD9 ANXA2 TLR1 DUSP6 CCL4L2 DIO1 ST3GAL6 UGT1A9 PSMD9 SLC2A1 CAP1 VCP PTPA TREM1 TF IL37 TALDO1 MAGED4B ATG4B TLK2 MAVS HDAC8 MIR345 GTF2H1
GSN MIR1301 AKR1C2 TFPI2 KHDRBS1 CHSY1 IGFBP2 ZBTB7A ZNRD2 HEPN1 FGF3 AQP9 AAAS GGT5 NCKIPSD EPHB6 REEP5 CKAP4 SEPTIN7 PPP1R13L DEPDC5 XIST CTAG1B SPANXA1 SELENOM
ANGPTL4 CASC2 ERCC3 FMO3 GABRB3 WDTC1 TRAT1 UVRAG SCAF11 MGLL CSRP1 P4HB DGCR5 OXGR1 BUB1 SYNE1 ZNF24 HCAR1 EBNA1BP2 THBD SH3BP1 MIR502 FDFT1 MIR98 PPM1A
LEF1 HAO2 CYP2W1 P2RX7 CCR6 PIAS3 CASP7 PYGO2 LINC00328 NEAT1 NOP53 TM6SF2 COMMD7 ARHGAP24 C1QL1 CXADRP1 SKP2 RND3 GEMIN4 MIR520F HMBS NCOA1 SOCS2 MIR338 LPA
MIR761 CALM3 PPP3CA FAM3B NUPR1 MT1A MIR383 MT-TA KITLG CXCL5 FTCD PAEP ABCB5 CD46 ZNF629 ZMYND19 CTSH OPRM1 TFDP3 ATF6 LRP6 AHCY NODAL E2F1 CSTB
BCL10 CAV1 KLHL1 MYOF MIR124-2 CRK RENBP GPRC5A GRN BAD CRYAB EFNB2 STARD7 EP300 POPDC1 RPA3 LPCAT1 MAD2L1 MACROH2A1 ERVK-11 CEBPB TOP2A PNP ING1 GATA2
STK4 AMFR HSP90B1 RASSF10 GRK2 DNAJC10 GPC3 PDIA3P1 APOC4 STEAP3 ACTG1 NR2C2 MUC1 KRT10 POLDIP3 TCF3 LOC102724560 XPR1 SLC6A2 AKAP12 TNFRSF1A GDF2 RASGRF1 RAB21 SPINK1
TNFSF14 RALBP1 PWAR1 SLC25A47 GLRX3 SDC1 MIR186 SULT1A1 ACSS1 HDAC2 CA9 LPAR1 NLRP2 ZKSCAN1 FADD CDH13 PCBP1 MIR3188 MIR148B MIR29A UBE2Q1 MIR1180 MAPK3 UCA1 MIR363
MIR3127 TCL1B ADH4 ZC3HAV1 BTG3 TAGLN2 PKMYT1 CFLAR MIR185 TP53I11 ZBTB24 PTGER4 ENTPD2 LPAR2 NAA11 TSG101 FOXG1 TFCP2 TIMP4 ARID1B SALL3 IL9 KCTD11 MT1E INSR
MIR148A GABPA MIR19B1 SNAI1 TAB3 MAPK7 XRCC3 CHI3L1 CYP3A7-CYP3A51P PRSS22 FUBP1 TLR2 PGD TET3 TFAM PROK1 ABCG2 VEGFB HBE1 RNASEL GGTLC1 TM7SF2 TIA1 P2RX6 BST2
SLC2A2 MIR154 CORO1A FERMT1 NME1-NME2 PLK4 MECOM DCLK1 SERPINA3 FXYD5 LGR5 APOBEC1 PAF1 H4C15 PTCH1 GFAP FUBP3 XPA IL4R MEF2D POTEM APOC2 HDAC5 MIRLET7B MIR125A
P2RX2 NCSTN PRL CDR1-AS GPR162 IFI6 H4C4 MIR191 MBTPS2 DLL3 ACMSD TYRO3 PTPRH MIR675 IGF2BP3 PRICKLE1 BRF1 MIR193B EPS15L1 SYT1 CXADR RAB8A GCNT1 E2F2 KISS1
CYP27A1 SNORD113-1 MIR106A BCR FAS ACHE MIR145 CYP19A1 CTNND1 KAT6A PTPRD MIR622 RASA1 PTHLH AZU1 CIRBP ERN1 IL1RAP TIPRL RBM45 SPDEF SLC25A20 EPHA1 HIF1A GADD45B
GPRC5D NOLC1 AIMP2 CIAO2A STARD13 ISG15 MIR636 MIR3117 MIR149 CREBBP ADAMTS5 APP CCL21 BRI3BP GFPT1 FGR ACSL3 ERGIC1 MPST MKI67 HECA ST20 SDC2 PDLIM5 MIR595
CHKA DDIT3 MIR497 DLD MYO1A HEPACAM TLR7 NR1H4 LCN2 MSMB ELOB PDCD1 HPX MYCL CTNNA3 AHI1 CUX1 PRDX2 EIF1 SLC6A5 PIGF ANOS1 COPS5 ARHGAP5 PYCARD
CD244 ACTR1A CERNA2 IFT88 ACP3 BID CACNA1G VWCE MIR146A FOXD3 CALCA ARMC10 DACH1 EPHB2 ITIH3 POU2AF1 CCND3 MIR885 SYNM EPHX1 SEPTIN4 ACSBG1 PLCG1 NOTCH1 MSH3
MIR141 HP DLGAP5 PROC NOS2 SCLC1 MIR423 MIR421 TBX1 MBNL3 HPS1 GATM UCHL1 PHLPP1 MIR582 IRF9 KRT18 CSF2 TERF2 MATN2 MIR613 TRIM44 SLC39A14 ASAH1 ENG
COL11A2 CKS1BP7 GPX3 SLC12A2 VLDLR-AS1 GPX1 SGO1 SGK3 GHR FUT1 CSF1 ATAD2 AGR3 BIRC7 ST18 ACP1 HOTTIP SMAD1 ACOT7 SEA LPAR6 ST3GAL3 PER3 HIC1 IKBKB
TNS1 MIR223 PEA15 ZNF32 OIT3 CNR1 CEACAM3 SOAT1 SPANXA2 CES1 PPIB TGFB1I1 MMP13 PPP1R13B MAP3K1 CNP NPAS2 SNHG3 SOX17 KIF20B PRF1 ERBB4 MEN1 DOK1 ICMT
CDC25A MIR335 SETD2 MIR301A SH3BP4 HNF4G PRRX1 FANCD2 HMGCR TMED7-TICAM2 GLS MIR137 CDC25B ALOX5 LY6E CASZ1 APCS IRF3 PBCA AICDA GALNT1 PODXL SOX1 PBLD NLRP3
HSPG2 CCR1 PCDH17 NET1 VTN CTNNB1 ING5 SETDB1 SH2D4A ELAVL3 MIR95 RIMS2 CDSN POLR1HASP CHMP4B ADH1A RAB27A MAP3K5 ARID1A VASN MIR511 MNAT1 HSPB6 SP3 CCND2
TEC DNAH8 CHD5 SPRY2 PTMA ATRNL1 PPM1D RAB1A ANP32A FOXP1 HSPA1A MIR610 IL6R PAK1 IGF2BP2 HEXIM1 MARK2 FOXR2 CREB1 PTPRC SIRT1 LIFR ANXA10 AFAP1-AS1 TFF3
MPG ESM1 UHRF1 PAPOLA MIR491 HAVCR2 POTEKP MIR124-3 E2F7 MIR21 TGFBI MTHFR GYPA OSCP1 TSPO NEFH MIF-AS1 ANGPT1 SLC52A2 MT1B PTH HCA1 MIRLET7G WT1-AS KCNA3
HINT2 FGF18 TRIM16 RASAL1 ZNF331 MAGT1 CACNA1S TUBA8 FSD1L CCL3 HLX BCL2L1 MBD5 MAK16 FEN1 KDM5A BRMS1L RPE65 OPCML TXNRD1 DMBT1 FUS MT1L RPGRIP1L CUL4B
UNC50 ZIC2 SMURF1 CCN1 CCN4 PGC PIK3R3 BMP2 ZNF667 SETD7 PAK4 ERVK-19 TH MAPRE1 GNE MIR136 BRD7 PLOD1 ITCH CXCL10 HLF TMPRSS4 MIR192 RPA1 ALDH1A1
PDAP1 DNMT3B PLAT LIG4 SMAD4 GORAB NR0B1 SHC1 GSTA4 PARP4 SLC12A9 RPSA PRKAB1 EPHA3 SULT2B1 PLIN3 CELSR1 PTPN13 CYP3A7 PTEN MT-CO2 MITF USP22 GSTK1 MIR101-1
SUB1 PPP1R1A FOXF2 MIR216B MIR1236 IL4 DNASE2 PCDH20 MYD88 AHSG BCL6B MIR374B ZIC1 CCNL2 DUSP21 STAT1 ITGA5 MAP4K4 MAT2A MIR130A C5AR1 NOS3 TRIM35 HPDL PLA2G4A
APOH ING3 CCT3 RAB27B FER LAMA2 GPC1 MTDH OPN4 BPIFA1 TMEM70 SRA1 KRIT1 TSPAN8 CAMKMT NUP62 CCL4L1 SEZ6L2 IGF1 ADH5 DLEC1 KRAS SLC4A2 MELK NUDT21
IL32 VAC14 BTF3P11 SERPINB4 URI1 NTRK1 LMNB1 SIK1B DRAM1 SLC22A3 MTHFD1L AKIRIN2 LIMK1 MIR4458 SAT1 AQP3 MMRN1 UQCRQ APOA5 LGSN GSTO2 SHBG SLC16A4 PDX1 SERPINA13P
TFR2 MMP26 RAB11FIP4 LINC00161 XBP1P1 WDHD1 NR3C2 RPL36A ABCB11 BACH1 STAT3 AKR1B10 UGCG FTL P2RY11 GDNF MYH6 IFNA5 TKT SARNP TGFB2 MIP AURKB GPAA1 PIN1
TMED7 POFUT3 RB1 COL18A1 FUT9 PPP2R1A GUCD1 THRB JAK2 MIR18B CSN3 PMS2 CCNG1 ZGPAT ARF6 ADAR SMYD5 NAA40 MIR184 MIR200C TRPC1 PINX1 AADAC FAH E2F5
MIR17 MIR384 ALAS2 GRAP2 TUSC2 BRD4 TBC1D9 SLC16A3 SERPINF1 XCL1 HLA-B CXCL1 RASAL2 KMT2B MRTFA DDC GLI1 JUN SUPT20H HPR PPIA COL8A2 SLC35C1 CEP55 HLA-G
PDPN CNBP PLP2 FTH1 CEL DCTN6 DNMT3A GPNMB ATOH8 MEG3 FBXO8 KLF2 IRS4 CRYL1 MAGEA2 SLC2A4 RAB10 IKBKE NLRC5 MIR296 BIRC2 BMPR1A AMER1 MTTP CORT
PLA1A CAMKK2 P2RX4 HCP5 PSMG2 CDK4 OTC SMAD2 SEPTIN2 KLF6 JUND TFDP2 CORO1C NDUFB2 MLH1 HSPA1B PDZK1 ZEB2 KLF4 RAF1 MIR30B PIGR ASZ1 RYBP CXCL17
LTA MIR1323 SULT1A3 CEBPD SERPINA6 RPL35A NHERF2 IL17D EYA4 MIR4262 MIR34B MYCN C21orf91 TIMP1 SHH FGF7 GABARAP CBX4 DKK3 TNFAIP8 PENK PIK3R2 FDX1 EDN1 TTF1
FGB ERCC1 BABAM2 GHET1 PKD2 NDRG1 SART1 CXCR1 C1QBP CDCA3 GSTP1 RMDN3 ATG5 CDC5L EPCAM OPA1 LGALS1 SMAD3 UFL1 NNMT SNAP25 APEX1 AZGP1 SOX7 MTG1
CTSD H3C15 E2F3 AMY1B TCOF1 POLDIP2 DDR1 MIR208A OPN1MW2 LLGL1 SAI1 NECTIN1 ANIB1 OTUB1 H4C8 MXD1 SRD5A2 SMPD3 ENPP7P13 MIR362 ARHGEF5 FGF2 HNRNPA1P10 FURIN HK1
P2RX3 IL12A ASGR1 EIF5A2 PSG9 EPAS1 FHL5 OPN3 MIR30D PPP2CA AKT1 HMGB1P5 AIFM1 FKBP4 ANAPC1 HTC2 CD81 LECT2 RARB ROBO4 CYP4A11 PFN1 NEK2 MIR500A ARHGEF28
RNA28SN5 AP3B1 PHF6 GADD45A AKT1S1 MIR200A PCSK9 DCAF13 MGAT5 CD68 HCRT EGFL7 NBN MIR940 ARHGEF1 DFFB NXT1 RPIA TERF2IP SMR3B ZFP36 ETNPPL CYP2C18 CYTIP LYVE1
CDA MARCKS CASP9 MEOX2 UROD MST1 RBL2 CENPA PDGFB SLC2A5 NOTCH3 EGR1 MIR1246 MIR199B CASP8 IMMP2L MIR10A TMPRSS13 GRHL1 CD82 MKKS LOX CNTF POU3F1 EPOR
BMP7 ABCC3 MIR29C APC SND1 CCND1 THOP1 CDK5 IGFBP5 ADAMTS14 MIR433 ACTR1B MIR26B SPTBN1 PIK3CA DIXDC1 SYPL1 CD226 PAH ZEB1 NME1 CYP2J2 HSPE1 SUMO3 CCL4
HRC FAT1 PDIA2 DELEC1 CDH17 MIR539 ERBB2 KRT5 RHOB IL22 LDHB CDK14 OPN1SW MT1G FGF20 MZB1 FMNL2 ST3GAL5 SLC67A1 EIF4A3 NFKBIA GFER H4C11 MT1IP MIR147A
LRG1 GSC SLC22A16 BRAF LAMA4 PPM1F LPL MUC4 ACO1 F2 ALAS1 YY1 CCNDBP1 RASSF5 CIZ1 OPN1MW POT1 HMGCS1 FGA SLC5A8 TSPY10 SPDYA PTPN5 SNHG20 E2F8
PRH2 MIR612 GSK3A SRM VASH2 SIAH1 AGTR1 ERCC2 TIPE1 GDE1 VLDLR PRDX5 UTP6 SLC39A4 MARCO UGT1A7 MIR29B2 PTN POLL IMP3 CYP4F2 RABEPK NTN1 PDGFRB ADARB1
NR3C1 FOXM1 PRKN TRIM27 FFAR4 HOXD10 SLC18A2 RARG PARP9 DDB1 TRIM63 ITGAV PLRG1 FSD1 SLC22A1 ESR1 RELA IL1R1 OLFM1 PIM1 MIR25 SIRT7 MIR486-1 MIR96 H4C1
GNA14 TCP1 MEF2A MIR92B RPS10 SMUG1 MTBP ARFRP1 PRPF19 SPRED2 F2R NFE2L2 SERPINA4 ACKR3 SHMT1 ZNF267 SLC29A2 HSPA1L SPINK7 IDO1 RECK TSHB RACK1 RAB23 XRCC1
ACAT1 MIR34C SPRED1 PRDX1 CYP2B6 TNFRSF6B RELB DACT2 MIR106B ASIP IL12RB1 MRC1 HMGCS2 HSPA2 PRKAA1 MRE11 UGT2B4 S100A8 ACACA GOT2 ULK4P2 NUP214 PRB2 CUL7 NTRK2
AIP SPG7 KIR2DS3 KRT19 KTWS GNRHR ACKR4 NEDD9 RACGAP1 EFNB1 ANLN RAB40B MPL RARRES2 BCL2L2 IL17C MIR211 ELANE ME1 GOLM1 MMP12 THRSP SCARA5 EMB FGF13
JAG1 SGSM3 TRO CD47 UCN PKM MIR4741 DUSP28 GLIPR2 DLL4 UBD OPRK1 LNPEP MIR214 MMP14 POU5F1 VIPR1 GRHL2 CXCL6 YES1 TIGAR TFPI H4C3 FZD7 BBC3
MIR139 H4C2 PADI1 MIR493 ANXA6 SLC31A1 IL6ST ULK1 CXCR4 TP53INP1 STC1 RDH11 ANXA5 ABCB6 NCOA3 SFRP4 ACTBL2 FANCG NAT1 BMP4 NKAP ERVK-12 AGTR2 DNM2 CYP1B1
DKK4 NRP1 MIR324 NT5E MIR525 HSPD1 CD14 MIR370 RRAS2 UQCRH CIP2A GAS6 POTEF GRB2 USP9X GGH C5 NGF ARTN MIR519D KRT8 CLTC MIR454 SP1 MIR143
LIPE RASSF1 PGR-AS1 IQGAP1 BLVRB MEFV PPP1R9B PNPO CTSS TSN FOXP2 RPS5 MIR1247 MFN2 BASP1 INTS2 FASN MAP3K8 YBX3 NCR1 CA3 TNFSF9 SMARCA1 USF2 HNF1B
SCAI EZR TPI1 HAT1 PEG10 ZNF763 GAL MIR330 MIR377 S100A6 MYBL2 RREB1 ECHS1 HNRNPA2B1 WRAP53 LIN28B FOXK1 TP53COR1 CIITA SERPINF2 RGS17 CCR7 IL21 MTSS1 RAPH1
ZFAS1 OTUD7B YBX1 ARHGEF2 SERPINB6 KLF9 PMAIP1 RIPK1 C9 IL18R1 MMP9 SLC3A2 KEAP1 CEACAM1 MAU2 CYTOR PTS CDK11A KDM1A MLC1 H4C6 FADS2 MVK MSI2 CREB3L3
PARD3 SCG3 CYP2C9 TRE-TTC3-1 NFKB1 SSAV1 GALNT10 NR1I3 ADM LPCAT3 AD5 CLDN1 MIR126 YWHAZ AGO2 DDX11-AS1 TCL1A GATD3 TCF7L2 MIR7-3HG DAB2IP AQP5 PIWIL1 GALNT14 CNDP2
MIR520D CRISP2 CDK6 SERPINA5 RFX1 PVR RMDN1 CHRNA3 CDK10 SDC4 MAP1LC3B FOXJ1 GABRQ TIPE2 RRS1 MIR302B PDE3B CLDN10 HNRNPD CDH2 PRKCA MIR93 LINC-ROR HNRNPC CACNA2D1
MAD1L1 CCAT1 BIRC5 TYMS SLC15A2 MTF1 VMP1 IL17A FOXA2 EBP OSM SST CD40LG BCO2 SPARC CSN2 COX5A NUAK1 PIWIL4 PIK3CD MIR637 MIR122 CCL5 ATP6AP2 RA10
IL23R ENPP2 GOLPH3 LOC100506248 MIR378A EML4 INHA GGT1 ABCD1 SLC1A3 UMPS GSTM1 DDX3X CSNK2A2 MIRLET7C TRBV20OR9-2 MIR9-3 KLRD1 MIR615 TASP1 ZBP1 DAP USP4 MAGEE1 LOXL2
RAD23B DUOX2 ABCC4 CCNJ RAB5A CLDN14 FNDC3B HOXA1 ALDH3A1 PLA2G2A APOBEC2 CCR5 KIF22 ERVK-2 FETUB FLT4 POFUT4 RARA ARPP19 H4C14 RRAD F2RL3 THY1 LMLN SFRP2
SSX2B TSPYL5 TSC2 FUT6 BMP6 ENO1 CFAP52 DIRAS3 SMARCA4 XAF1 FSTL1 RPS6KB1 TAP1 HOTAIR SLC25A5 PLPP5 PPP2R1B THEM4 METTL13 PNO1 RUVBL2 PTPN6 AURKA MIR187 HSD11B2
MIR1271 IQGAP2 MCM2 SLC27A5 MIR1228 MLXIPL FGFR4 WDR19 FER1L4 DKC1 POLR2C SCO2 LASP1 PLA2G1B HBB LINC01419 CXCR3 CDK5RAP3 HGF MIR718 ECT2 MT1H S100A11 TCIM GCNT3
TPP1 DDIAS CLIC4 RPS3A EDNRB PTPN22 MIR342 AD11 GFRA2 ASAP2 PLAU EEF1A1 OTUD7A SPPL3 KIR3DL1 MECP2 PTGER1 PDIA3 GABRA3 RAC2 CBS IGFBP1 UBC DYNC1H1 MMP7
MIR144 TNFSF15 EIF4E CXCL8 CALD1 GAPDH STAT4 MIR422A MAP3K14 RBBP4 VEGFC KRT7 MYLIP CLDN3 TNFRSF11B IGF1R BMX ILK CD34 SLC25A37 NANOG PGF RAB34 DLC1 LBR
OPN1MW3 SDHC SLC13A5 TLR4 CYP2C19 HPN SCARNA22 HLA-C IFNB1 RALA MIR135B IL1A CNR2 MIR99A TCF7 URGCP RSF1 EOMES C6 ARR3 ZSCAN1 TPD52 TRAF3 TAF9 RTP3
HMGA1 MIB1 PRRX2 MT1F CPOX IDH2 ATF3 EFNA3 XPO5 GAGE5 PKD3 MYDGF PIGK GCK MIR506 HLA-DQB2 CCT8 SLC35A4 PPP1R12C NFATC2 FATE1 SCARB1 CCNE1 SELENOP ALAD
HINT1 WT1 MSI1 CD74 LRP1 MAP2K7 HLA-DPB1 CYP27B1 AZIN1 MTPAP AAA1 SLC9A1 HPGD C19orf48P CTLA4 GJB1 GTPBP1 CUL1 HNF1A CCR2 CKS2 PIK3R1 BTRC CIB1 IGF2
CLU BHMT ACTL6A CYP2C8 AXIN2 ATM SLC1A1 GSX2 WAS MARVELD1 SRSF2 RAN ST6GAL1 SOS1 GNAI2 SEPTIN11 MDM2 APOA4 NSD1 TTR XRCC4 MBTPS1 TNFRSF11A TBPL1 ZNF436
SLC28A1 CTSL HSP90AB1 KLF17 SLC25A13 LAMA5 CCNH PITX1 GPT SEMA6A TTPA GLRX5 HDAC11 CD80 CAB39 SHMT2 RPS19 TNFRSF10C GLI2 NLK ICAM1 IDH1 DNAJB1P1 PEX5 RBM38
CCK GLIS2 KLF10 UBE2V1 RRM2 ERGIC3 STAT5B DUSP1 MARCHF8 H4C13 CDKN2C PRAL PCAT1 CCL14 SF3B1 QRSL1 ACVR1C POLD1 IRF2 PRKCB MT2A TXN TKTL2 GSTT1 STK3
IGSF11 ISG20 TGFA EHHADH MIR20A MAPKAP1 ASPH CTPS1 CDK2 IL16 CFTR IL18 MIR492 SORBS1 ESR2 INTS6 HOXA9 SMAD5 TAS2R64P TNF ASH2L SOD2 HSPA8 TWIST1 EIF5A
ERBB3 PRRT2 OCLN IRAK3 FZD9 CXCL9 ERVK-9 MMP1 MSH6 STAB2 KIF1B MIR608 GADD45G GSTA1 CETP SGK1 DCTN3 GAGE1 MIR210 PTMAP4 CHUK EREG KCNH4 APOC3 ZNF569
ELAVL2 ENOX1 LDLR CSNK2B PLG ZDHHC2 FBLN5 TAS2R13 ARHGAP1 ZNF689 SLC33A1 UGT1A1 MZF1 G6PD REL MAFB B4GALT7 COL1A1 PTBP1 UCHL5 CHPT1 MGAT5B ATF2 THRA STS
GPC5 ATAD5 IL6 PREX2 PYGL EIF3H KLF5 RABL3 MIR326 SPOP ABCC2 IKBKG SQSTM1 S100A4 SPP1 SUMO2 ADAM17 RRBP1 ACY3 HSPA5 PGP FGF17 CFAP20 MIR30E CYP2A6
CASP3 ETHE1 HNRNPK ATIC NCOA2 STIP1 TTK HDAC4 GTF3A WNK1 PDLIM3 IFNAR2 NAT2 HMGB2 PBK EVI5 MIR182 MIR424 IL2 WNT11 SUGP1 MALAT1 E2F4 HPGDS OGG1
HCCAT5 BNIP3 PRDM2 STAB1 HLA-DRB1 VPS37A BTG2 SDS BIRC3 NUP88 PTPN1 BAX UBE2C XRCC5 KLK10 NKX3-1 CDK2AP2 LETM1 LMCD1 MIR570 TPX2 MAD2L1BP HES6 KLRC4-KLRK1 GNAS
MIR372 PDXP TNPO3 HSD17B4 SCPEP1 CALM2 CYP2R1 PFKFB3 AMACR AHR CLVS1 PPP1R8 RCHY1 MMP8 HRG SLC6A19 JDP2 MIR133B SRSF4 PRIMA1 EDIL3 SREBF1 SUV39H1 NR0B2 RARRES1
ABCA2 FBLN1 CAVIN2 APOBEC3B LAMTOR2 CRISPLD2 SCT TEX35 DPP9 DNMT1 RXRA GRB7 P2RY1 GTF2A1L VIM VKORC1 TP53BP2 MCC MMP21 HNRNPDL MIR205 PCLAF CEBPA TRIM23 GLUL
MHB TEAD1 TBL1XR1 TSGA10 KIR3DL2 SCFV KCNH1 ANXA3 BDNF KIR2DS4 FPR2 MTOR AMPD2 IL24 EGFR-AS1 RAB18 MAPK9 MBD2 ANXA4 CROCC AKT2 COL25A1 FSCN1 NOD2 AGAP4
NRF1 LOC728825 ACAT2 CD40 MIR939 TRAF6 FBRS PSG5 XRCC6P5 FAP SPINT2 LGALS13 SOX10 KDM4B CHP1 IL10RB MIR590 ACSL1 EGLN3 PTPN12 CCDC88A UPB1 SMO HSD17B1 SMAD7
MIR18A ZMIZ1 MAGEA3 MIR520E BRCA2 HLA-DQB1 NR1I2 VTA1 PTPN3 PECAM1 BNC1 PTK2 HACD1 PEBP1 RN7SL263P GJA1 MIR181A2 MAP3K2 PGK1 CDC34 N4BP2L2 MACC1 SRY HGFAC SNCG
SPEN TMPRSS6 USF1 TXNDC5 MMP23A PLK1 CYP17A1 IFNA1 FGF4 BNIPL CAPNS1 RBMS1 HERC5 NHERF1 THRAP3 ADRB2 ITGA3 DPYD TIAM2 GAGE4 MAGED4 NF2 RIOX2 VBP1 CFI
SELE SERTAD2 RAB17 MAP7 GP2 PA2G4 MRC2 NOVA1 NPRL2 GGCX ZNF398 ZYX TAOK2 HSPB2 ARMH1 HSF1 MIR375 GAS2 HOOK1 CEACAM7 DACT1 KRT88P MAT1A SLC22A17 TEP1
FOXN3 CADM1 ABCA4 ZFX TMED5 THBS4 CDKN2B PNPLA2 WEE1 CXCL11 MIR9-2 MIR190B INHBE F9 MICA PEMT MIR340 PAX6 TIPARP F7 PNPLA3 NCAN ACTG2 PFKFB4 DUOX1
MAP2K2 CTH CRY1 EAF2 MAL2 CKS1B MIR152 ROS1 ADAMTS13 HYCC1 RAB31 SESN2 GSTM3 ABCC1 IFNG MMP23B MAPK14 INSIG2 EPO LY9 MIA2 MGMT SH3BGRL3 TAT FOXP3
RPLP0 IL25 NCKAP1 MAPK1 ERH APOB VANGL1 SERPIND1 SULF2 PTGR1 MPZL1 EGR3 STAT5A MIR101-2 SDHD PLAUR MIR452 ANG RAB25 PKP1 LGALS4 NRIP1 F2RL1 NUCLEOLIN MIR522
MMP15 SPZ1 MIR657 SPARCL1 MIR132 TNFRSF14 CBLL2 APOBEC3G SAMSN1 MIR1269A NHEJ1 UBTF BCAM ACP5 TERC MASP2 AKTIP CDX2 BMI1 SAA1 SFRP5 MEF2C IL1RN CDC123 JUNB
BECN1 XIAP PLB1 AFM KMT2A DDT TINAGL1 ASCL2 IFIH1 KISS1R CSK DKK2 C3 RAC1 PIM3 WASF2 STAM PDPK1 IGFBP7 MBL2 TERF1 CCNC TRIM11 PML EFNA1
CCKBR MIR650 UCP2 VEGFA MAP3K7 APOE ATHS TJP2 THBS1 MGAT3 UBE2E2 BMPER TRAM1 SLC7A8 MIR203A MIR19A YY1AP1 FUT7 IL1B COPA ANGPT2 OXA1L MIR31 ANGPTL1 CSF1R
COP1 KIF3B DIABLO TFRC DCTN4 MDK LEP PPARD DNAJB1 RDH10 PPIG MYC POLR2E HSPB1 PRAP1 MPO SATB1 SULT1E1 RNF43 WNT1 MRPS23 PRKACA JTB GON4L NKX2-1
RBP1 DICER1 SCYL1 CD8B CTNNBIP1 CCL27 H4C16 OXCT1 CD69 MIR33A NCOA6 SOCS3 CLDN7 CYP4F3 STMN1 PRMT9 KIR2DS2 NFYA RASGRP3 PDGFRL BATF2 SOX4 GNAO1 CD274 LIN9
TXNRD2 BCL9 ARHGEF7 RIGI GNA12 ARRB1 FUT4 MIR1249 SRF MED23 BUB3 NTS SATB2 ARNT2 ERLIN2 GRIK1 USP5 RND1 BUB1B LATS1 SLC38A4 MSH2 ATF5 HSD17B6 SLC1A5
PTK2B ZNF253 RICTOR PLAAT4 IQSEC1 MSRA COL1A2 TUBA1B OIP5 CBR1 MIR29B1 TSC1 SUMO1 TRIM71 EXOC7 RBM39 GLB1 MAP1S PARK7 MNX1 RAB4B-EGLN2 PRPF4 MDM4 SPHK1 TP73
BCL2L10 TRIM25 CD59 LOC102724197 CCL15 CHEK2 PRSS3 FBL SYCE1L RORA TLR3 CFP FAT4 TTC36 MTNR1A LPAR3 SVBP KDM3A MIR1-1 AGT MTR APRT SORBS3 MAP1LC3A HCG11
SSX5 FOXC1 HES5 FAM43B MIR150 CNOT9 CD44 SUMO4 OCM CDC37 AFP SLCO1B1 MYCBP TXNIP LTB KMT5A ACE FGF5 ROCK1 JAK1 ITGB4 FGF19 MIR199A1 CTNNBL1 PRKDC
CCL19 ADAM9 PDK4 HERC4 AXL ABCB1 RAB3GAP1 FGFR2 PSEN1 MAPK12 AOC4P XCL2 FOXO1 HOXA-AS2 SPANXC CLIC1 DCD ING2 IDE PER1 CCDC178 FOSB TYMP MIR34A MAP2K1
NDC80 HFE SLCO1B3 SCD SOCS6 EP400 UBE2S TCHP HLA-DRB4 HOXB9 TNKS FOXE1 CD22 UBE3C DCC KDELR1 MIR27A SMG1 EPHA4 COMMD3-BMI1 ATF1 IARS1 RANBP3 PDGFA NOTUM
CASP14 CTSB MMP3 HPS5 ALDH1L1 CHD4 PROX1 MIR302A CDKN2A DEK MIR224 A2M MAL IRAK1 DAPK3 ERCC6 MIR10B HES1 PPT1 RIN2 GCG MOK MIRLET7E AGER NR4A1
MIR206 PCDH10 UGT1A CTHRC1 DYNLL1 TAFAZZIN NPM1 GRIN2A IL27 SRSF1 MIR128-2 HOXA13 RABGEF1 PEDS1-UBE2V1 CSF3 HLA-DQA1 FRA6E SERPINB5 MME LINC01018 PROM1 CYP3A5 ALDH2 P2RX1 PRKAR1A
TRIO REG1A H4C12 FOXK2 ATG7 HDGF KLHL35 UNC5A HSD11B1 RBP5 ERVK-22 GCLC PXN MIR331 UGT1A6 HDAC1 TGM2 CD36 SPOCK1 SFN MIR320A AMD1P2 ADH1B RNGTT SRPRB
MARCKSL1 DCN WNT5A TBP SYF2 TNFRSF12A SRC P3H3 CDC20 ANTXR1 PPOX CISH MCM7 CCN3 SLC39A6 ISX GSK3B TOB2 CCL20 ALK LIF TFF1 MIR200B PDIK1L TGFB1
SLPI ACLY SMN2 MIR198 CBR3-AS1 RBP2 ABCB4 NR1H2 MIR219A1 PSME3 MIR134 SPAG9 FMR1 TRIB3 MIR1471 FZD2 MIR602 DBP PI4K2A MT1M SNAI2 IGFBP3 MBP SPON2 PAWR
MIR371A CALM1 HNRNPA1 CDC25C HTATIP2 SERPINA7 EBAG9 PRDM5 CDK13 PTPRO DDX56 EIF3I FASLG JPX MIR373 LINC00462 PON1 CDCA7L PTPN4 GPSM2 GGTLC4P VHL HTR2B HMOX1 GSTA3
ASAP1 ATXN7 API5 STAT6 SERPING1 MIR429 SARS1 ANXA7 MIF4GD MIR517A HAGLR RDX ONECUT1 HMGB1 PABPC1
